Organism: Mus musculus (genes given as human orthologs)
Source: Harmonizome dataset Allen Brain Atlas Adult Mouse Brain Tissue Gene Expression Profiles
Set type: tissue
Association: gene-tissue associations by differential expression of gene across tissues
Measurement: gene expression by in situ hybridization

High expression (764):
PDE3A, UBE2J1, SWSAP1, DCC, BLOC1S4, HCAR2, RTP2, RGN, ARID1B, BMX, ITGB3BP, USHBP1, CACYBP, LDB2, CHRNA5, PALLD, AGMO, SLC17A8, SHCBP1L, PPP1R3D, CISH, CFAP20DC, TSSK4, DNLZ, RNF152,
PKD1L2, SLC15A3, PSMB3, PPP4R1, SNRPD2, SLC6A1, DPH2, PDHB, PPM1A, NME5, LRP1B, C11orf86, NOTCH4, TEX11, PAX7, SLC25A13, LEP, ROPN1L, CD69, GLS, FGF3, EGFR, STARD10, FCER2, ATG9B,
KLHDC8A, CHRDL1, ASCL2, SAMSN1, CXCL12, CRISPLD2, RTN4IP1, CDK15, PTGIS, C14orf93, PLD2, SLC6A13, CSHL1, MACROH2A2, FIGN, TYW5, C18orf54, BRMS1L, EPHB3, PRDM9, MYD88, TRAPPC5, SNX33, NOXA1, ARHGEF6,
CDCA7, NEDD9, NINJ2, MFAP2, CLEC12A, ITGAM, TFPI, TACR3, SERPINA1, SPMAP2L, PBDC1, HINT2, TTC3, PGC, PLGRKT, SLC6A12, USP48, ELMO1, OR52H1, EPHX3, SLC30A1, RAB9A, CRIP1, WFDC1, IL31RA,
GPR19, AP2M1, PLCH1, CNTRL, BTG4, BET1, B3GNT4, SERPINA11, SNX5, IGFBP3, ITIH5, PTGER4, BTK, STK3, HSPA4, TNIP3, IL36B, SMOC1, HSPA9, EPCAM, PFKM, CCNH, CHRM5, OR1J1, CREBZF,
EGFLAM, CNN1, PAX3, C11orf87, DPT, BBS4, TMLHE, GTF3C2, VPS18, ACP7, PIK3R4, GRN, NATD1, POU2AF3, CDH23, SRFBP1, DHPS, HGD, TMEM168, INSL6, CYB561D2, CCDC127, IRX1, MAP3K13, COLEC12,
SPMAP1, IL13RA2, GPR22, LPAR1, CRYBA2, ACRBP, ANXA4, NANOG, GMPS, PLEKHF2, AARS1, ELF2, HTR1A, SOX5, GABRP, IRX3, OR4Q3, ST3GAL3, AP3B1, SLC16A5, MAPK13, FGFR1, C1S, EBI3, RELA,
MPPED2, SNX6, AMD1, P2RX2, MNS1, LOC102723899, FGD5, FHIT, TPRG1L, POLE3, EXOSC10, MFSD2B, SARDH, SLC25A11, LIPT1, NDOR1, SPATA7, MAFK, MTHFR, MAP7D3, ALDH1A1, NT5C2, TMEM185B, ART5, MAGEE1,
AGGF1, CTBP1, NUPR1, ATM, ZFP3, TBC1D8B, FCER1G, MICU2, ATAD3A, PRR5L, INSYN1, OPN1LW, TMEM79, MUSTN1, SYNJ1, CALR3, PNPLA2, EDEM1, LYZ, FAM193A, ALDH16A1, PRSS16, MCRIP1, ZCCHC17, DEPTOR,
LMAN1L, FCF1, GRK4, HAUS6, AHCTF1, GPR55, FLT1, IPO4, TRAP1, COX19, CNBD2, IZUMO1, THTPA, TCEAL6, SLC22A6, PLOD1, PURG, NUP210, PATE2, GALM, SNRNP25, ARRDC2, ZNF567, VPS4A, MMP23B,
ERCC5, USF2, GPER1, OAT, HACD4, AKT1, GSC2, HECA, SLC7A11, PITX2, SLC46A2, MMACHC, TMEM184B, HLA-DQA1, LDHC, CHRNA2, ZHX1, IL1RN, RETREG2, FHL5, C1D, NTRK1, SLC33A1, SEMA3E, BCDIN3D,
STAB1, DDX3X, SRBD1, SLC6A3, MYL9, STXBP2, EMILIN2, HYAL4, USP24, BNIP3L, CLEC4M, SLC67A1, YWHAQ, ITPK1, BTC, CNNM2, NTF3, IRX2, FZD2, HORMAD1, NUDT15, LTBP4, MATN1, ECH1, USP53,
PSMG3, MYOM3, GYS2, RFX7, MRPL58, FBLIM1, RNF144A, PAH, CA3, GPR142, IQCJ, VWF, APOOL, CKAP2L, SRGAP3, MED8, VSTM4, GGN, KEAP1, LRRC18, VPS50, NIPSNAP2, CLDN22, OSR2, ZG16,
GFAP, RSAD2, PRR5, VDR, GGCX, NOTO, RAD51, LTC4S, ZBTB37, C4orf51, ATP6V1B2, CFB, ZNF496, CYP39A1, RABEPK, MARVELD1, ADSS1, FAM8A1, RPS27A, SDSL, HDAC5, CAPS2, SLC25A24, CCDC71L, PPCDC,
SCARB1, ZBP1, UTF1, EBF1, B3GALT4, SLC71A2, APOC2, CCDC83, DENND2B, FCGRT, MEGF6, DYNLT5, KNG1, LRP11, WWP2, NSUN4, UGT3A1, ENTPD3, GDF9, ITGB1, GINS1, HSD17B1, ANKRD24, FBLN1, SLFNL1,
ARID1A, CERS3, KLHL34, BORCS7, DNAJC1, PHB2, CHRNA1, RFC4, YTHDF2, RUSC2, STAT6, LAD1, DNAAF5, VTN, SDCBP, ETFB, NSUN3, EIF3I, INTS8, IFIT1, DCSTAMP, GFRA4, ITGB5, A4GALT, CCDC177,
ENPP5, ALOX12, ANKRD6, BLVRA, JAML, KCNJ16, EMG1, OTUD4, LMNA, HHAT, TGIF2LX, RWDD4, ANXA7, PHKB, ENPP1, GCH1, DNER, NRIP2, EARS2, BTNL9, UACA, CYP3A5, CLDN5, AKR1B1, SH3PXD2A,
LMO4, SHCBP1, SPOPL, TWIST2, RAB30, IL5, PRR18, METTL22, KARS1, IGF1, KMT5B, HP1BP3, GHRL, COL4A5, SGCZ, SLC25A43, NLRC4, OSGIN1, TMEM45B, SLC6A4, AKR1D1, DCDC2, SH2D7, IGF2, LRRC14B,
SORCS1, PUF60, SPAG7, RAB3GAP1, IDH3G, CCL19, SLC7A5, CLEC10A, APBA1, BMP5, ARID3B, CPA5, MOSPD1, RHOC, CACNB2, SPTLC3, RALA, GRIK1, CHCHD5, ITGB6, C1QB, CHTF18, DMRT1, SUPT4H1, TSLP,
NRSN1, NEK5, CLCA2, ICAM1, ERP44, RPL37, SUV39H2, ANGPTL7, DAAM2, UPK1B, TSHZ2, ZDHHC4, SNAPC1, SLC2A4, CTIF, SLC35D4, SLCO3A1, GHRHR, CARMIL2, EPHX2, NKAIN4, EPHB4, ORMDL3, KCNQ4, SHROOM1,
JAK2, C1QTNF6, SERPINA10, ARL2BP, OR2C1, INTS1, EXOSC3, NECAP1, MYOC, NHLH2, TPH2, SDC2, RHPN1, PTGS2, TESPA1, C2orf80, FAM163A, TRAM2, PBX3, CBX2, ELAVL3, CDC6, KIF18A, CERS2, SNAPC4,
OR9Q1, OSBPL5, BCAN, SPMIP3, ASF1B, LRPAP1, HOGA1, SIRT5, POLD2, LCN2, GNAT2, GFRA3, WTIP, MGME1, SLC49A4, HYKK, ARMC12, ITIH2, MEIS3, BARD1, SLC35A4, ALKBH3, C6orf118, NUTF2, XRN2,
STK4, PLAUR, PPM1D, CHMP2A, OMP, CDK20, FOXA1, SRD5A1, NFYA, P3H1, KLF4, ATAD2, SLC24A1, CNR2, CST11, REG3G, FPGT, RCAN3, ARHGAP29, F8, SPESP1, BGN, RNASE10, PCMTD1, SLC7A6OS,
PELI3, RSPH14, CNIH3, AADACL4, ANKK1, LSM10, RAG2, P2RX3, CDC42EP5, EIF4A3, BST1, SPMIP9, GYS1, TXNRD2, MSI1, IGFALS, ZC2HC1C, MAML3, TSPAN3, GIMAP4, SCN7A, ZDHHC5, MIOX, ACSL5, FASTKD4,
CCNB2, GDPD4, MGAT4C, CXCL14, NFATC2IP, HECTD2, IFI35, MRC1, CRHR1, RAF1, ITK, SLITRK6, COLGALT1, OR4E2, CSNK1G3, OSER1, LCTL, NDUFB9, ZNF865, PLA2G2F, COTL1, SLC5A9, SPTSSB, TPI1, STC1,
VRK2, CEP41, SEPTIN3, COPS6, MPDU1, NID1, SNAPC3, CFH, SMC1B, ESAM, MPZL3, GRHL2, SUSD3, CAPNS1, CENPQ, ANKMY2, SPTB, NFYC, RNASE4, CTSV, PEX14, DPPA4, CLNK, NHLH1, UBL5,
DNAAF11, FGD6, CCDC32, EMD, UHRF1, ALMS1, RHBDL2, CDH5, TEX35, TGFB1I1, TEX36, SLC16A12, KLRB1, TMEM50B, LMF1, PTP4A3, HOXA4, VPS52, CPA1, ELMOD2, SLC3A1, ADH7, BCL2A1, RASSF1, KYAT1,
TAPBPL, IFNK, ADH5, DDC, BATF3, ASB15, TAAR6, GNAO1, OR13C8, RAB29, CMKLR2, PSMD14, SLC16A9, UMOD, ASTE1, AQP8, SLC22A13, HR, POLK, YARS2, VPS16, FAM216A, PIGP, VASH1, GPX6,
SNTG2, EPCIP, HOPX, PRKCSH, MYOCD, VSNL1, PABPC4L, ITGAE, CP, KRTCAP3, OR13J1, RARA, OR6N1, ZNF804B, NDUFB10, FKBP10, EFEMP1, KLF2, ALLC, GTSE1, CLCC1, CXCR1, PKD1L1, PTGES3, DRG2,
ADH4, HNMT, STK11IP, PLEK, ZNF354A, RORC, ANKRD29, ZNRD2, TM2D3, LRRC55, NRBP1, ADAMTS2, PCDHB16, ZNF182, CDH8, SLC29A3, SPRY1, CAPZA1, GPC6, ANO9, LOC728637, RIPPLY3, METTL18, REST, CLDN10,
CNTLN, GPR179, PXMP4, KMT5C, SH2D1A, STON1, XBP1, GATA2, NDUFA3, MLANA, COQ7, NAA80, ITGAL, IER3IP1

Low expression (810):
DUOX1, ZNF507, DNAAF3, AMBRA1, SEPHS2, SRSF9, PPDPF, DZIP1L, DDX28, MSC, LPCAT2, PRDM15, CA7, MNAT1, DRC5, CRTC1, SHLD2, TAF1C, GALK2, PHRF1, ADIPOR1, PPIL4, ZMYND10, TMEM102, ORMDL2,
NUDT13, TMCO6, RNF146, WWC2, SRSF7, CFAP69, PLA2G4D, MAB21L4, SLC12A9, S100A1, GIT1, ZFP92, CEP164, ITPA, LYAR, ANGEL1, DDX46, OAS3, ARF4, HARBI1, PPP1R3G, MTR, GPR63, RAB38, ARL14EPL,
ANKRD26, NAT14, QTRT1, KCNS2, ANKRD9, MTIF3, RRP9, RBM41, INSM1, BRPF1, FGD4, TIMM10B, HEATR3, MCL1, POLR2E, LGALSL, NPM2, HHIPL1, EIF5B, CFAP100, ZBTB33, NKAPL, HEBP1, EXOC3L1, TMEM71,
SLC25A16, SCO1, TIPE2, PASK, BFSP2, STAC, ANKRD45, ZNF646, ZNF335, EHD1, EYA2, SP2, GTSF1, AP1S2, DNAH10, SPOUT1, THOC2, RBP2, GKN2, TACC3, HRH3, CFAP107, SOWAHD, RBMX, TBC1D22B,
RNF19A, HUS1B, HPGDS, F2RL3, SLC43A3, CENPK, SRA1, TNFRSF13B, NAT10, ATP9A, ACR, QTRT2, SPATA46, MMP13, VIPR1, PHIP, CCDC9B, TUT4, IGSF6, ZNF775, ELP6, EVC2, SLC25A14, TADA3, ODAD2,
CWC27, TRMT44, AP4S1, ZFP36L2, REV1, GPBP1L1, GAPDHS, ARPP19, SLCO5A1, B9D1, EIF1AX, LRP12, BORCS8, FABP1, DARS2, DCTN6, SRL, PINX1, MED9, ZNF48, SCAMP2, FCER1A, SPIRE2, HPD, MTDH,
ORC2, DDX59, WDR59, RIPK1, ZNF319, SAPCD2, CFAP184, DCUN1D3, ZNF287, GPR39, CALHM6, ACSS1, SPIN4, BCL2L15, STK35, METTL4, ABO, CIPC, IWS1, PEBP4, CCDC12, ATP5MF-PTCD1, VEGFC, DDX54, MDGA2,
KCNA3, TRIM45, KATNIP, MSRB3, DACT2, LIPK, CTR9, TRMT1L, CRKL, CSE1L, ZGRF1, GPN1, FBXL14, KAT7, TLCD3A, IGHMBP2, PCNX3, VARS2, USP13, POR, TET3, NPY2R, CNTROB, SERTAD1, TREH,
RAD54L2, IFT20, ACOX2, HNRNPM, KLK8, FBRSL1, SAP30L, ZNF668, HIRA, IFT22, HMGXB4, IMP4, MLLT10, GLMN, ZNF580, ADGRF4, ALOXE3, NT5C, CDK8, MSL2, EDA2R, XPOT, CREBBP, DUSP28, POLDIP3,
CLMB, RPRD2, KLF9, RAB39B, WTAP, FLVCR1, PSMD11, RBBP4, LRFN4, FAM117A, SMARCC1, ST3GAL2, PARP2, STIL, FBXL9P, TFDP1, THADA, AASDH, ADAM21, KLF10, SUN5, PFKFB1, KAT6A, RPL7L1, UBE3D,
TWF1, FAM124A, VGLL3, SLC45A4, PPP1R14B, RRN3, WARS2, RO60, IKBKG, C3orf62, SLC29A4, GPR137C, DDX21, VWC2, YJU2B, DDHD2, ERCC6L2, DDX20, TOPBP1, MMD, CCDC60, NXT1, OR5AR1, APEX1, MLEC,
SEPTIN9, RPP25, TTLL8, SLC60A2, FAM171A1, TMEM266, FREY1, CFAP96, DIPK1B, MTMR3, MOB3C, GNB1, S100A14, BABAM2, KCNK5, SNUPN, CDC42SE2, MPHOSPH10, DNASE2B, NPVF, MSH2, SEC23IP, CA11, BDP1, C8orf82,
TEPSIN, SKA1, ZNF235, ECHDC2, SF3B5, CTSG, NQO1, SNX18, HELZ, R3HCC1L, NOL8, CTBP2, DSCAM, DGKI, NSD1, CSAD, FGD1, TUT7, MRM1, IRAG2, GPR12, SUN1, JPH1, PIWIL2, UNC13D,
CDC40, HNRNPA2B1, CEP192, CNDP2, XRN1, FBXW10, TIMM9, ZNF787, NOC4L, HSF1, ROBO3, ARV1, RANBP17, TSLIG3B, SYTL1, ENTREP2, CCDC148, BUD23, PTK6, TCP1, ROR2, WDFY1, RNF181, PRXL2A, ZIC3,
SDHAF2, NAAA, TNMD, GPR21, PXYLP1, NIT1, TATDN1, RAP1GAP2, JHY, PDCD10, DUSP18, PRR14L, JAGN1, PRPF39, ING4, SAXO2, PGM5, CDHR5, RPS6KA1, RTBDN, REM2, SEC13, GBGT1, AREL1, CAMKMT,
DDX52, PPP2R2D, IRS2, GATAD2B, RUNDC3B, OARD1, PRXL2C, USP15, NEK3, NCAPD2, PHC3, SPX, TNXB, ANKS1A, KCTD13, VAMP3, PHF3, CDK6, OOEP, TUSC1, MAPK15, PPM1H, STAP1, LMTK2, EIF2A,
DIS3L, HIF1AN, H2AJ, DHX57, WDR54, PRELID3A, ITPRIPL1, FGF9, VPS45, CCDC9, RDM1, CFAP221, WDR45B, DRP2, SLK, PLEKHG4, THSD7A, SUGCT, GDPD1, MLIP, UBR1, PYROXD1, HDAC9, REL, ABCB8,
NOL4, CEP57, ZNF236, PIGA, FKBP8, GOLGA2, KRT36, NAA40, VAC14, PKP2, DDX27, MAFB, TIMM21, PRSS36, SLC66A2, SALL2, GFY, KRT75, RAB4B, TM2D1, GNA12, NRTN, PAQR9, PTPRR, CACNG3,
PHF2, DFFB, ATF1, C11orf68, NDUFS4, NSMCE3, LRRC1, SPATA19, TEAD4, EIF4E, WDR17, PFKFB4, TTLL11, MANBAL, SELENOO, GAREM1, PNCK, CFAP52, CBL, RNF24, GBP3, TMEM120A, IRF2BPL, NAF1, FLT4,
ZKSCAN1, FAT1, ZNF560, LOC101928220, CERS6, TINAG, ARFRP1, JAZF1, AFG3L2, WDR48, SP8, EP300, KLF12, FBXO16, REV3L, ELAPOR2, SCUBE2, FCGBP, PI16, LRRK1, MRPL52, SNIP1, THOC7, HK2, USP44,
PRKDC, ZNF322, ABCE1, NEK7, SATB2, QRICH1, APOH, RP9, QTMAN, PATL1, HOMER3, TMEM215, TMEM131, TCEANC2, PGR, ECD, GIMAP1-GIMAP5, PPP4R2, LSM3, PLEKHA8, SHANK3, PRP4K, RAB3IP, TXNDC9, ZDHHC24,
CENPC, C5orf15, ATL2, NFKBIZ, MAGI3, CCDC187, IL7, TWNK, DNAJC28, STAG3, ADAMTS17, ZDHHC1, KLC3, RAP2B, PLPBP, ZC3H18, PSPN, ZNF416, TMEM86A, CALU, HLA-A, SLC36A3, SMARCE1, IQCC, BMS1,
MYO9B, BHLHA9, SMYD5, DBX2, FURIN, SLC15A5, TBP, VASN, MYOF, LMBRD2, BOLA3, CTCF, RITA1, PSRC1, RPS19BP1, RP1, HEXD, INTS2, SARM1, GYPC, GNRH1, OTUD7B, PTPN23, RAPGEF1, MMP10,
SPATA18, LYPLA2, RNF126, CDC42BPB, F5, CRTAM, COG7, B4GALNT3, PELP1, GANC, ZC3H7B, PRKCG, PDS5B, CARMIL1, BLVRB, YIPF6, TWIST1, LILRB4, PSMD6, MOGS, CNOT2, GFOD2, ARB2A, TNFAIP3, ENKUR,
PSCA, EPOP, SORBS1, NAALADL1, ZNF280B, PDE12, SLC26A9, LKAAEAR1, LTBR, CLCN2, VIPAS39, DHX37, NEIL2, NPR3, CEP152, AOPEP, TREM2, ING1, RASGEF1A, SLC10A5, ZSCAN12, WDR91, PRRG2, UPK2, METTL1,
F13B, ZNF839, NUP85, CCDC43, DIAPH1, PIK3CB, DNAH5, TMCO5A, RAB5B, HFE, DNAI1, STX7, PPP1R37, RETREG3, ST8SIA2, ARSJ, SNX25, ZFAND4, ADCK2, EID2, DDX18, MORC2, CNKSR1, THAP12, ZNF512B,
TFIP11, ATP4B, DNAJB5, WDR35, CERS1, RAI2, GBA2, GPAT4, IL40, YTHDF1, XPO5, RSL24D1, MESP2, SERTAD3, ST6GALNAC6, FAM228B, LHX6, DMRTC2, PABPC1L, MLYCD, FYRD1, PDE10A, TET1, GPR107, TMEM60,
ADAM10, GLP2R, GEMIN8, MOCS3, BTBD7, CAV2, HBP1, SPACA4, WDR76, TOP1MT, ZNF583, CLMP, POLD3, PRAG1, ANKMY1, MET, LTV1, FBXW9, NSUN7, ADAM7, MEF2A, YME1L1, DSC1, AFG2A, USP36,
NASP, VTI1A, TBC1D19, MIEF1, BAG4, BCL7A, TIMMDC1, OR52J3, MAPK14, DSCC1, DIMT1, ADAM2, LIMD2, STK38L, SMAD4, STPG3, MGA, ZBTB16, GPATCH1, CHD9, IBTK, MGAT4B, DPP7, PHOSPHO1, JAKMIP2,
SACK1A, KLHL28, SPP2, CAMK1, MFSD8, GCM1, BICDL1, POLR3D, IFNA4, CTDNEP1, APOA1, PMS2, ZGPAT, PTPRE, DPM1, EGR2, SHISA5, CCDC80, SLC10A3, CCDC159, TCF20, POLE4, ATP23, ANKZF1, HMGXB3,
CPLANE2, DNAJC14, UBALD2, YPEL5, UBE4B, KIF26A, RASEF, CTC1, MARK3, SLC50A1, COX18, INPP5E, PPT1, SOX30, MAX, UROS, DECR2, PIM3, VCPKMT, ZBTB46, LALBA, RIBC1, G0S2, PAN2, TUFT1,
CARNMT1, NMNAT1, FCRL1, TNKS2, IGFN1, PHF6, SEMA4B, PAIP1, NHLRC3, IRAK3, TNFRSF25, KIF6, YKT6, ZNF704, UBXN2B, PPP3CA, ARPC5L, ACVR1B, PHF13, CSNK2A2, FOXN4, TMEM132D, PLPP4, C1orf21, GPD1,
RABGEF1, CC2D1B, LRIG3, DHRS9, MYCL, LRRFIP1, CYRIB, CEP95, TAS2R31, VPS33B

Set: superficial stratum of r1BM
